Organism: Homo sapiens
Source: miEAA, miRPathDB Reactome mature

microRNAs (8):
- hsa-miR-6766-5p
- hsa-miR-4745-5p
- hsa-miR-6795-5p
- hsa-miR-4481
- hsa-miR-6804-5p
- hsa-miR-6756-5p
- hsa-miR-6887-5p
- hsa-miR-133a-3p

microRNA set: Processing and activation of SUMO
